# central nervous system (part 1 of 2)

Organism: Homo sapiens
Source: TISSUES (Jensen lab), knowledge channel; confidence from 1 to 5
Aspect: BrendaTissueOBO

The central nervous system is that part of the nervous system that consists of the brain and spinal cord. The central nervous system (CNS) is one of the two major divisions of the nervous system. The other is the peripheral nervous system (PNS) which is outside the brain and spinal cord.

Genes annotated directly: confidence 4, UniProtKB-RC (8459):
61E3.4.4-001 A1A525_HUMAN A1BG A2ABN6_HUMAN A8K854_HUMAN AACS AADAT AAGAB AAK1 AAMDC AAMP AANAT AARS2 AARSD1 AASDH AASDHPPT ABAT ABCA2 ABCA3 ABCA4 ABCA5 ABCA8 ABCB1 ABCB6 ABCB8
ABCB9 ABCC1 ABCC4 ABCC5 ABCC8 ABCD1 ABCD2 ABCD3 ABCF3 ABCG1 ABCG2 ABCG4 ABHD1 ABHD12 ABHD13 ABHD14A ABHD17A ABHD17B ABHD3 ABHD5 ABHD6 ABHD8 ABI1 ABI2 ABL1
ABL2 ABLIM2 ABLIM3 ABR ABTB2 ABTB3 ACACA ACAD10 ACAD8 ACADL ACADM ACADVL ACAP2 ACAP3 ACAT1 ACAT2 ACBD3 ACBD4 ACBD7 ACE ACE2 ACER3 ACES_HUMAN ACIN1 ACLY
ACO2 ACOT11 ACOT13 ACOT2 ACOT4 ACOT7 ACOT8 ACOT9 ACOX1 ACP1 ACP2 ACP5 ACP6 ACP7 ACSBG1 ACSF2 ACSF3 ACSL6 ACSM5 ACSS1 ACTB ACTG1 ACTL6A ACTL6B ACTL7B
ACTL8 ACTN1 ACTN2 ACTR10 ACTR1A ACTR1B ACTR3 ACTR3B ACTR5 ACTR6 ACTR8 ACTRT3 ACVR1B ACVR2A ACVR2B ACVRL1 ACY1 ADA ADA2 ADAD1 ADAD2 ADAM11 ADAM22 ADAM23 ADAM28
ADAMTS1 ADAMTS13 ADAMTS16 ADAMTS18 ADAMTS3 ADAMTS4 ADAMTS5 ADAMTS6 ADAMTS9 ADAMTSL2 ADAMTSL3 ADAMTSL5 ADAR ADARB1 ADARB2 ADAT1 ADCK5 ADCY1 ADCY2 ADCY3 ADCY6 ADCY8 ADCY9 ADCYAP1 ADCYAP1R1
ADD1 ADD2 ADGRA1 ADGRA2 ADGRB1 ADGRB2 ADGRB3 ADGRD1 ADGRF3 ADGRF5 ADGRG1 ADGRL1 ADGRL2 ADGRL3 ADGRV1 ADH1A ADH1B ADH4 ADHFE1 ADI1 ADIPOR2 ADM ADM2 ADNP ADNP2
ADO ADORA1 ADORA2A ADORA2B ADORA3 ADPGK ADPRH ADRA1A ADRA1B ADRA1D ADRA2C ADRB2 ADRM1 ADSL AEBP1 AEBP2 AFAP1 AFAP1L2 AFDN AFF2 AFF4 AFG2A AFM AFP AFTPH
AGAP1 AGAP3 AGAP5 AGBL4 AGFG2 AGL AGO2 AGO4 AGPAT3 AGPAT4 AGPAT5 AGRN AGT AGTPBP1 AGTR1 AGTRAP AHCYL1 AHCYL2 AHDC1 AHNAK2 AHRR AHSA1 AHSA2P AHSG AIDA
AIF1L AIFM1 AIFM2 AIFM3 AIM2 AIP AJAP1 AK2 AK4 AK5 AK8 AK9 AKAIN1 AKAP1 AKAP10 AKAP11 AKAP12 AKAP13 AKAP6 AKAP7 AKAP8 AKAP8L AKAP9 AKIRIN2 AKNA
AKNAD1 AKR1B1 AKR7A2 AKT3 ALAD ALB ALCAM ALDH18A1 ALDH1L1 ALDH2 ALDH4A1 ALDH5A1 ALDH6A1 ALDH7A1 ALDH9A1 ALDOA ALDOC ALG1 ALG10 ALG1L1P ALG3 ALG6 ALK ALKBH4 ALKBH5
ALKBH8 ALLC ALMS1 ALOX12B ALOX15 ALOX5 ALOXE3 ALPK1 ALPK3 ALPL ALX1 ALX3 ALX4 AMBRA1 AMER2 AMER3 AMH AMIGO1 AMOT AMOTL1 AMOTL2 AMPD2 AMPD3 AMPH AMT
AMY2B AMZ1 AMZ2 ANAPC10 ANAPC11 ANAPC15 ANAPC2 ANAPC4 ANAPC5 ANGEL1 ANGPT2 ANGPTL5 ANK1 ANK2 ANK3 ANKDD1A ANKFY1 ANKH ANKHD1 ANKIB1 ANKLE2 ANKMY1 ANKMY2 ANKRD12 ANKRD13D
ANKRD17 ANKRD24 ANKRD26 ANKRD28 ANKRD34A ANKRD34B ANKRD37 ANKRD50 ANKRD54 ANKRD6 ANKRD7 ANKS1B ANKS6 ANO10 ANO3 ANO4 ANO8 ANOS1 ANP32A ANP32E ANTXR1 ANTXR2 ANXA6 AOPEP AP1AR
AP1B1 AP1G1 AP1S1 AP1S2 AP1S3 AP2A2 AP2B1 AP2M1 AP3B2 AP3D1 AP3M2 AP3S1 AP3S2 AP4B1 AP4M1 AP4S1 AP5B1 AP5M1 AP5Z1 APAF1 APBA2 APBA3 APBB1 APBB2 APBB3
APC APC2 APEX1 APH1B API5 APLN APLNR APLP1 APLP2 APOA1 APOA4 APOBEC3A APOBEC3H APOC3 APOD APOE APOH APOL2 APOLD1 APOO APP APRG1 APTX AQP1 AQP11
AQP4 AQR AR ARAP1 ARAP2 ARAP3 ARB2A ARCN1 AREG AREL1 ARF1 ARF3 ARF4 ARF5 ARF6 ARFGAP1 ARFGAP2 ARFGEF1 ARFGEF2 ARFGEF3 ARFIP1 ARFRP1 ARG2 ARHGAP17 ARHGAP19
ARHGAP20 ARHGAP21 ARHGAP22 ARHGAP23 ARHGAP24 ARHGAP26 ARHGAP28 ARHGAP29 ARHGAP31 ARHGAP32 ARHGAP33 ARHGAP35 ARHGAP36 ARHGAP39 ARHGAP44 ARHGAP45 ARHGAP5 ARHGDIA ARHGDIB ARHGDIG ARHGEF10 ARHGEF10L ARHGEF11 ARHGEF12 ARHGEF15
ARHGEF17 ARHGEF18 ARHGEF2 ARHGEF25 ARHGEF26 ARHGEF28 ARHGEF3 ARHGEF33 ARHGEF4 ARHGEF6 ARHGEF7 ARHGEF9 ARID1A ARID1B ARID2 ARID3B ARID4B ARIH1 ARIH2 ARK2C ARL1 ARL10 ARL13B ARL16 ARL17A
ARL17B ARL2 ARL2BP ARL3 ARL4A ARL4C ARL4D ARL5A ARL6IP4 ARL6IP5 ARL6IP6 ARL8A ARL8B ARMC3 ARMC6 ARMC9 ARMCX2 ARMCX3 ARMCX4 ARNT ARNT2 ARPC2 ARPC3 ARPC4 ARPC4-TTLL3
ARPC5L ARPIN ARPIN-AP3S2 ARPP19 ARPP21 ARRB1 ARRB2 ARRDC2 ARRDC3 ARSB ARSF ARSG ARSK ART4 ARTN ARV1 ASAH1 ASAP1 ASAP2 ASAP3 ASB1 ASB12 ASB16 ASB3 ASB6
ASB7 ASB8 ASB9 ASCC1 ASCL1 ASF1A ASH1L ASH2L ASIC1 ASIC2 ASIC3 ASIC4 ASL ASMT ASMTL ASPA ASPDH ASPH ASPHD1 ASPHD2 ASPM ASPNAT ASPSCR1 ASRGL1 ASTE1
ASTN1 ASTN2 ASXL1 ASXL2 ASXL3 ATAD1 ATAD2 ATAD2B ATAD3A ATAD3B ATAD3C ATCAY ATF2 ATF3 ATF5 ATF7 ATF7IP ATG101 ATG12 ATG13 ATG14 ATG16L1 ATG16L2 ATG2A ATG3
ATG4B ATG4C ATG5 ATG7 ATG9A ATIC ATL1 ATL2 ATL3 ATM ATMIN ATN1 ATOH8 ATOSB ATP10A ATP10B ATP10D ATP11A ATP11B ATP11C ATP12A ATP13A1 ATP13A2 ATP13A4 ATP1A1
ATP1A2 ATP1A3 ATP1B2 ATP1B3 ATP2A2 ATP2B1 ATP2B2 ATP2B4 ATP2C1 ATP2C2 ATP4A ATP5F1A ATP5F1B ATP5F1D ATP5F1E ATP5MC1 ATP5MC3 ATP5ME ATP5MG ATP5PB ATP5PD ATP5PO ATP6AP1 ATP6AP1L ATP6AP2
ATP6V0A1 ATP6V0A2 ATP6V0C ATP6V0D1 ATP6V0E2 ATP6V1A ATP6V1B2 ATP6V1C1 ATP6V1D ATP6V1E1 ATP6V1E2 ATP6V1F ATP6V1H ATP7B ATP8A1 ATP8A2 ATP8B2 ATP8B4 ATP9A ATP9B ATPAF1 ATR ATRAID ATRIP ATRN
ATRNL1 ATRX ATXN1 ATXN10 ATXN2L ATXN3 ATXN7L3 AUP1 AURKC AUTS2 AVIL AVPI1 AVPR2 AXIN2 AZIN1 AZIN2 B2R5R8_HUMAN B3GALNT2 B3GALT2 B3GALT6 B3GAT1 B3GAT2 B3GAT3 B3GNT2 B3GNT4
B3GNT5 B4DF76_HUMAN B4DIM8_HUMAN B4DLE8_HUMAN B4DMQ9_HUMAN B4E0Y9_HUMAN B4GALNT1 B4GALNT4 B4GALT3 B4GALT5 B4GALT6 B5MC82_HUMAN B7Z8C9_HUMAN B7Z8R9_HUMAN BAALC BABAM1 BACC1 BACE1 BACH2 BAG3 BAG4 BAG5 BAHD1 BAIAP2 BAIAP3
BAK1 BAMBI BANF1 BANK1 BAP1 BARD1 BARHL1 BASP1 BAX BAZ2A BAZ2B BBIP1 BBOF1 BBOX1 BBS10 BBS12 BBS7 BBS9 BCAM BCAN BCAS1 BCAS2 BCAS3 BCAT1 BCAT2
BCCIP BCHE BCKDHB BCL11A BCL2L10 BCL2L2 BCL2L2-PABPN1 BCL7A BCL7C BCL9L BCLAF1 BCLAF3 BCO2 BCOR BCORL1 BCR BCS1L BDH2 BDNF BDP1 BECN1 BEGAIN BEND6 BEND7 BEST1
BET1 BEX1 BEX3 BEX5 BFSP2 BGN BICD1 BICD2 BID BIN1 BIRC6 BIRC8 BKGD BLCAP BLMH BLOC1S1 BLOC1S3 BLOC1S6 BLTP1 BLTP2 BLVRA BLVRB BMAL1 BMAL2 BMP1
BMP10 BMP2K BMP7 BMP8B BMPER BMPR1B BMPR2 BNIP2 BNIP3 BNIP3L BOC BOD1L1 BOLA2 BOLA2B BOLL BOP1 BORCS8 BORCS8-MEF2B BPIFB2 BPIFB3 BPIFB4 BPTF BRAF BRAP BRCC3
BRD7 BRD8 BRD9 BRDT BRF1 BRF2 BRI3 BRICD5 BRINP1 BRINP2 BRINP3 BRIX1 BRK1 BROX BRPF1 BRPF3 BRSK1 BRSK2 BSCL2 BSN BST1 BTBD1 BTBD10 BTBD2 BTBD3
BTBD7 BTBD9 BTD BTN2A1 BTN2A2 BTN3A1 BTRC BUB1B BUB3 BUD13 BZW1 C11orf68 C11orf87 C12orf57 C14orf119 C14orf132 C14orf180 C15orf61 C17orf67 C19orf12 C19orf47 C1D C1GALT1C1 C1orf115 C1orf174
C1orf35 C1orf52 C1QB C1QC C1QTNF2 C1QTNF3 C1QTNF4 C1QTNF5 C1QTNF8 C1QTNF9 C1QTNF9B C20orf141 C2CD2 C2CD2L C2CD3 C2CD4C C2CD4D C2CD5 C2orf15 C3orf18 C3orf80 C4A C5AR1 C5AR2 C6orf120
C6ORF50 C6orf62 C9orf72 CA10 CA11 CA4 CA8 CAAP1 CAB39 CABIN1 CABLES1 CABP1 CABP7 CABS1 CABYR CACFD1 CACHD1 CACNA1A CACNA1B CACNA1C CACNA1E CACNA1G CACNA1I CACNA2D1 CACNA2D2
CACNA2D3 CACNB1 CACNB2 CACNB3 CACNB4 CACNG2 CACNG3 CACNG4 CACNG5 CACNG7 CACNG8 CACYBP CADM1 CADM2 CADM3 CADM4 CADPS CADPS2 CALB1 CALB2 CALCB CALCOCO1 CALCOCO2 CALCR CALCRL
CALD1 CALHM1 CALHM2 CALM1 CALM2 CALM3 CALN1 CALR CALU CALY CAMK2A CAMK2B CAMK2D CAMK2G CAMK2N2 CAMK4 CAMKK1 CAMKK2 CAMKMT CAMKV CAMLG CAMSAP1 CAMSAP2 CAMSAP3 CAMTA1
CAMTA2 CAND1 CAND2 CANT1 CANX CAP1 CAP2 CAPN10 CAPN11 CAPN12 CAPN15 CAPN5 CAPRIN2 CAPS CAPS2 CAPZA2 CAPZB CARD8 CARHSP1 CARM1 CARMIL3 CARNS1 CARS1 CARTPT CASD1
CASK CASKIN1 CASKIN2 CASP10 CASP14 CASP2 CASQ2 CASR CAT CATIP CATSPER2 CATSPER3 CATSPERQ CAV1 CBARP CBFA2T2 CBFA2T3 CBFB CBLN1 CBLN2 CBLN4 CBR1 CBR3 CBS CBX1
CBX3 CBX4 CBY1 CC2D1A CC2D1B CC2D2A CCAR1 CCAR2 CCBE1 CCDC106 CCDC116 CCDC120 CCDC126 CCDC136 CCDC14 CCDC167 CCDC174 CCDC180 CCDC184 CCDC3 CCDC30 CCDC40 CCDC6 CCDC62 CCDC66
CCDC77 CCDC78 CCDC8 CCDC80 CCDC88A CCDC88B CCDC89 CCDC92 CCKAR CCKBR CCL1 CCL13 CCL15 CCL15-CCL14 CCL3L1 CCL3L3 CCL4L1 CCL4L2 CCL5 CCM2 CCN3 CCN5 CCNA1 CCNA2 CCNB1IP1
CCNB2 CCND1 CCNDBP1 CCNG1 CCNG2 CCNH CCNI CCNJ CCNJL CCNK CCNL1 CCNL2 CCNO CCNT2 CCNY CCP110 CCPG1 CCR7 CCRL2 CCS CCSAP CCSER2 CCT2 CCT3 CCT4
CCT5 CCT6A CCT7 CCT8 CCT8L2 CCZ1 CCZ1B CD14 CD164 CD200 CD226 CD248 CD2BP2 CD320 CD4 CD44 CD47 CD55 CD80 CD81 CD83 CD84 CD86 CD99 CD99L2
CDADC1 CDC14A CDC16 CDC23 CDC25B CDC26 CDC34 CDC40 CDC42 CDC42BPA CDC42EP2 CDC42EP3 CDC42EP4 CDC42SE2 CDC45 CDC50A CDC5L CDC6 CDCA3 CDCP2 CDH1 CDH11 CDH12 CDH13 CDH17
CDH18 CDH2 CDH22 CDH23 CDH3 CDH4 CDH5 CDH6 CDH8 CDHR1 CDIP1 CDK10 CDK12 CDK13 CDK14 CDK15 CDK16 CDK17 CDK18 CDK19 CDK3 CDK5 CDK5R1 CDK5R2 CDK5RAP2
CDK5RAP3 CDK6 CDKL1 CDKL2 CDKN2C CDO1 CDON CDR2 CDS2 CDT1 CEBPD CEBPE CECR2 CELA1 CELF1 CELF2 CELF3 CELF4 CELF5 CELF6 CELSR2 CELSR3 CEMIP CEMIP2 CEMP1
CEND1 CENPK CENPM CENPN CENPT CEP104 CEP120 CEP126 CEP131 CEP135 CEP152 CEP162 CEP164 CEP170 CEP170B CEP19 CEP290 CEP295 CEP43 CEP44 CEP68 CEP72 CEP76 CEP89 CEP95
CERCAM CERK CERKL CERS1 CES1 CES2 CES4A CES5A CETN2 CFAP184 CFAP20 CFAP221 CFAP263 CFAP418 CFAP47 CFAP52 CFAP65 CFAP74 CFAP91 CFAP95 CFC1 CFC1B CFDP1 CFH CFI
CFL1 CFLAR CGA CGAS CGB3 CGB5 CGB7 CGB8 CGN CGNL1 CGREF1 CGRRF1 CHAC2 CHAD CHADL CHAF1A CHAMP1 CHAT CHCHD10 CHCHD2 CHCHD7 CHD1 CHD1L CHD5 CHD6
CHD7 CHD8 CHD9 CHEK1 CHGA CHGB CHI3L1 CHI3L2 CHIC1 CHIC2 CHID1 CHKB CHL1 CHM CHML CHMP2B CHMP3 CHMP4A CHMP4B CHMP5 CHN1 CHN2 CHODL CHORDC1 CHP1
CHP2 CHPF CHPF2 CHPT1 CHRDL1 CHRFAM7A CHRM1 CHRM2 CHRM3 CHRM4 CHRM5 CHRNA2 CHRNA3 CHRNA4 CHRNA6 CHRNA7 CHRNB2 CHRNB3 CHST1 CHST10 CHST11 CHST12 CHST15 CHST2 CHST3
CHST4 CHST5 CHST7 CHST8 CHSY1 CHTF18 CHTOP CHURC1 CIAO2A CIAO3 CIAPIN1 CIB1 CIB2 CIC CIDEA CIDEC CILP2 CIMAP3 CIMIP2A CINP CIP2A CIPC CIRBP CISD1 CISD3
CIT CITED1 CKB CKM CKMT1A CKMT1B CKMT2 CKS1B CLASP1 CLASP2 CLCA2 CLCA4 CLCC1 CLCN4 CLCN6 CLCN7 CLDN11 CLDN12 CLDN17 CLDN2 CLDN5 CLDN9 CLDND1 CLEC10A CLEC14A
CLEC16A CLEC18A CLEC18B CLEC1A CLEC4M CLECL1 CLIC3 CLIC6 CLIP3 CLK1 CLMN CLN3 CLN5 CLNK CLNS1A CLOCK CLP1 CLPTM1 CLPX CLSTN1 CLSTN2 CLSTN3 CLTA CLTCL1 CLU
CLUH CLUL1 CLVS1 CLVS2 CLXN CLYBL CMC4 CMIP CMKLR2 CMPK1 CMSS1 CMTM3 CMTM5 CMTM8 CMTR1 CNBP CNDP1 CNDP2 CNEP1R1 CNGA4 CNIH4 CNKSR2 CNKSR3 CNMD CNN1
CNN3 CNNM1 CNNM3 CNNM4 CNOT1 CNOT11 CNOT12 CNOT6 CNOT8 CNOT9 CNP CNPY3 CNPY4 CNR1 CNR2 CNRIP1 CNST CNTF CNTFR CNTN1 CNTN2 CNTN3 CNTN5 CNTN6 CNTNAP2
CNTNAP3 CNTNAP4 CNTNAP5 CNTROB COA4 COBL COBLL1 COG1 COG3 COG4 COG5 COG6 COG7 COIL COL1A1 COL20A1 COL21A1 COL22A1 COL23A1 COL24A1 COL27A1 COL4A1 COL5A2 COL9A1 COL9A2
COLEC12 COLGALT2 COMMD1 COMMD2 COMMD5 COMMD6 COMMD7 COMMD9 COMT COMTD1 COP1 COPB1 COPE COPG1 COPS2 COPS3 COPS4 COPS5 COPS8 COPZ1 COQ10A COQ10B COQ3 COQ5 COQ6
COQ7 CORO1A CORO1B CORO2B CORO7 CORO7-PAM16 CORT COTL1 COX10 COX11 COX14 COX17 COX18 COX20 COX4I1 COX5A COX6A1 COX6A2 COX6B1 COX6C COX7A2 COX7B2 COXFA4 CP CPA2
CPA6 CPAMD8 CPD CPE CPEB1 CPEB3 CPEB4 CPED1 CPLANE1 CPLX1 CPLX2 CPLX3 CPLX4 CPNE1 CPNE2 CPNE3 CPNE4 CPNE5 CPNE6 CPNE7 CPNE8 CPNE9 CPOX CPS1 CPSF2
CPSF3 CPSF7 CPT1C CPXM1 CPXM2 CRABP1 CRABP2 CRACR2A CRADD CRAMP1 CRB1 CRB2 CRBN CRCP CREB3 CREB3L2 CREB3L3 CREBBP CREBL2 CREBZF CREG2 CRELD1 CRELD2 CREM CRH
CRHBP CRHR1 CRHR2 CRIM1 CRIPT CRIPTO CRMP1 CROCC CROT CRTAC1 CRTAP CRTC1 CRTC2 CRTC3 CRY1 CRY2 CRYBG3 CRYL1 CRYM CRYZ CRYZL1 CS CSAD CSDC2 CSDE1
CSE1L CSF1R CSGALNACT1 CSK CSKMT CSMD1 CSMD2 CSMD3 CSN3 CSNK1A1 CSNK1D CSNK1G1 CSNK1G3 CSPG5 CSPP1 CSRNP2 CSRNP3 CSRP1 CST3 CST9L CSTF2T CSTPP1 CTBP1 CTBS CTC1
CTCF CTDNEP1 CTDSPL CTDSPL2 CTF1 CTIF CTNNA1 CTNNA2 CTNNAL1 CTNNB1 CTNNBIP1 CTNND1 CTNND2 CTSA CTSB CTSC CTSF CTSV CTTNBP2NL CTU1 CTU2 CTXN1 CTXN2 CTXN3 CUL2
CUL3 CUL4B CUL9 CUX1 CUX2 CUZD1 CWC22 CWF19L1 CX3CL1 CX3CR1 CXCL11 CXCL12 CXCR2 CXCR3 CXCR4 CYB561 CYB561A3 CYB561D1 CYB5D1 CYB5D2 CYB5R5 CYBA CYBB CYBC1 CYBRD1
CYC1 CYCS CYFIP2 CYGB CYLD CYP11A1 CYP17A1 CYP1A1 CYP26B1 CYP27A1 CYP2D6 CYP2E1 CYP2J2 CYP2U1 CYP46A1 CYP4F11 CYP4X1 CYP51A1 CYP7B1 CYRIA CYRIB CYSTM1 CYTH1 CYTH2 CYTH3
CYTH4 CYYR1 CZIB D2HGDH DAAM1 DAAM2 DAB1 DAB2IP DACH2 DAD1 DAG1 DAGLA DALRD3 DAND5 DAO DAOA DAPK1 DAPK3 DAPL1 DAZAP2 DBF4 DBH DBI DBN1 DBNDD1
DBNDD2 DBNL DBP DBR1 DCAF1 DCAF11 DCAF12 DCAF13 DCAF17 DCAF4 DCAF5 DCAF8 DCAKD DCBLD1 DCDC1 DCDC2 DCHS1 DCHS2 DCLK1 DCLK2 DCLK3 DCTN1 DCTN3 DCTN4 DCTN6
DCUN1D1 DCUN1D4 DCX DDAH1 DDB1 DDB2 DDHD1 DDHD2 DDI2 DDIT4 DDIT4L DDN DDO DDOST DDRGK1 DDTL DDX1 DDX10 DDX17 DDX19A DDX19B DDX23 DDX25 DDX27 DDX28
DDX3X DDX3Y DDX41 DDX46 DDX47 DDX5 DDX51 DDX56 DDX59 DDX60 DEAF1 DECR1 DEDD2 DEFA6 DEFB4A DEFB4B DEK DELE1 DENND1A DENND1B DENND2A DENND2B DENND3 DENND4A DENND4B
DENND5A DENND5B DEPDC4 DEPDC5 DEPP1 DEPTOR DERL2 DESI1 DFFB DGAT1 DGCR2 DGCR6 DGCR6L DGCR8 DGKA DGKB DGKD DGKG DGKH DGKZ DGLUCY DGUOK DHCR24 DHCR7 DHFR2
DHH DHPS DHRS1 DHRS11 DHRS9 DHRSX DHTKD1 DHX29 DHX30 DHX32 DHX33 DHX35 DHX36 DHX37 DHX38 DHX40 DHX57 DHX9 DIAPH1 DICER1 DIDO1 DIMT1 DIP2B DIP2C DIPK1B
DIPK2A DIRAS1 DIRAS2 DIS3 DIS3L DIS3L2 DISC1 DISP2 DISP3 DIXDC1 DKFZP686D09174.1-001 DKFZP761J1410 DKK1 DKK2 DKK3 DLC1 DLD DLG1 DLG2 DLG3 DLG4 DLG5 DLGAP1 DLGAP2 DLGAP3
DLGAP4 DLK2 DLL3 DLL4 DLST DLX1 DLX2 DLX5 DMAC2L DMAP1 DMBT1 DMD DMPK DMRT1 DMRTC2 DMTF1 DMTN DMXL2 DNAAF1 DNAAF11 DNAAF19 DNAAF3 DNAAF4 DNAAF5 DNAAF6
DNAH1 DNAH10 DNAH2 DNAH5 DNAH6 DNAH7 DNAH9 DNAI2 DNAJA1 DNAJA2 DNAJA3 DNAJA4 DNAJB1 DNAJB14 DNAJB2 DNAJB5 DNAJB7 DNAJB9 DNAJC1 DNAJC10 DNAJC11 DNAJC13 DNAJC14 DNAJC15 DNAJC16
DNAJC17 DNAJC19 DNAJC21 DNAJC22 DNAJC24 DNAJC27 DNAJC4 DNAJC5 DNAJC6 DNAJC9 DNALI1 DNASE2 DND1 DNER DNLZ DNM1 DNM1L DNM2 DNM3 DNMBP DNMT3B DNTTIP2 DOC2A DOCK10 DOCK11
DOCK3 DOCK4 DOCK5 DOCK6 DOCK7 DOCK8 DOCK9 DOK1 DOK2 DOK5 DOK7 DOLK DOLPP1 DOP1A DOP1B DOT1L DPCD DPF1 DPF3 DPH1 DPH5 DPH6 DPH7 DPM1 DPM2
DPP10 DPP3 DPP6 DPP7 DPPA2 DPT DPY19L1 DPY19L3 DPYSL2 DPYSL3 DPYSL4 DPYSL5 DRAM2 DRAXIN DRC1 DRC11 DRC3 DRC4 DRC8 DRD1 DRD2 DRD3 DRD4 DRD5 DROSHA
DRP2 DSCAM DSCAML1 DSCC1 DSEL DST DSTN DSTYK DTD1 DTHD1 DTNA DTNB DTNBP1 DTX1 DTX2 DTX3 DTX4 DTYMK DUOXA1 DUS1L DUS4L DUSP1 DUSP10 DUSP11 DUSP15
DUSP16 DUSP18 DUSP22 DUSP26 DUSP7 DUSP8 DUT DVL1 DVL3 DYM DYNC1H1 DYNC1I1 DYNC1I2 DYNC1LI1 DYNC2H1 DYNC2I2 DYNC2LI1 DYNLL1 DYNLT1 DYNLT3 DYRK1A DYRK2 DYRK4 DZANK1 DZIP1
DZIP1L DZIP3 E2F2 E2F6 E5RGE8_HUMAN E5RJD5_HUMAN E7EPS1_HUMAN E7EQL1_HUMAN E9PME4_HUMAN E9PPC7_HUMAN EAF1 EAPP EARS2 EBAG9 EBF2 EBF4 EBPL ECD ECE1 ECE2 ECEL1 ECH1 ECHDC1 ECHDC2 ECHS1
ECI2 ECPAS ECRG4 ECSCR ECT2L EDA2R EDEM3 EDIL3 EDNRA EDNRB EED EEF1A2 EEF1AKMT1 EEF1B2 EEF1D EEF1E1 EEF2 EEPD1 EFCAB11 EFCAB12 EFCAB14 EFCAB3 EFCAB5 EFCAB6 EFCAB7
EFCC1 EFEMP2 EFHC1 EFL1 EFNA2 EFNA3 EFNA5 EFNB1 EFNB2 EFNB3 EFS EFTUD2 EGFL6 EGFL7 EGLN1 EGLN2 EGR2 EGR3 EHBP1 EHD1 EHD2 EHD3 EHD4 EHHADH EHMT1
EIF1 EIF1AX EIF1B EIF2A EIF2AK1 EIF2AK2 EIF2AK3 EIF2AK4 EIF2B1 EIF2B2 EIF2B5 EIF3B EIF3C EIF3D EIF3E EIF3F EIF3G EIF3I EIF3J EIF3K EIF3L EIF3M EIF4A2 EIF4A3 EIF4B
EIF4E EIF4E3 EIF4EBP1 EIF4ENIF1 EIF4G1 EIF5 EIF5A EIF5A2 EIF5B ELAC2 ELAPOR1 ELAPOR2 ELAVL2 ELAVL3 ELAVL4 ELFN2 ELK1 ELK3 ELL ELMO1 ELMO2 ELMO3 ELMOD1 ELMOD3 ELOA
ELOVL2 ELOVL4 ELOVL5 ELOVL7 ELP1 ELP3 ELP4 ELP5 EMC1 EMC10 EMC3 EMC4 EMC7 EMID1 EMILIN1 EML1 EML2 EML4 EML5 EMSY EMX1 EMX2 EN2 ENC1 ENDOG
ENDOU ENDOV ENKUR ENO1 ENO2 ENOPH1 ENOX2 ENPP2 ENPP4 ENPP6 ENSA ENTPD1 ENTPD2 ENTPD3 ENTPD4 ENTPD5 ENTPD6 ENTPD7 ENTREP1 ENTREP2 ENTREP3 ENY2 EOGT EOMES EP400
EPB41 EPB41L1 EPB41L2 EPB41L3 EPB41L5 EPC1 EPC2 EPG5 EPHA1 EPHA10 EPHA4 EPHA5 EPHA7 EPHA8 EPHB1 EPHB2 EPHB6 EPHX1 EPHX3 EPHX4 EPM2A EPM2AIP1 EPN1 EPN2 EPO
EPOR EPPIN EPPIN-WFDC6 EPRS1 EPS15L1 EPS8 EPS8L2 ERAL1 ERAP1 ERAS ERBB2 ERBB3 ERBB4 ERBIN ERC1 ERC2 ERCC1 ERCC4 ERCC6L2 ERF ERG28 ERGIC1 ERGIC3 ERI2 ERI3
ERLEC1 ERLIN1 ERLIN2 ERMARD ERMN ERMP1 ERN1 ERO1B ERP29 ERP44 ESCO1 ESD ESM1 ESRRG ESX1 ESYT1 ESYT2 ESYT3 ETF1 ETFB ETFBKMT ETNK1 ETNPPL ETS2 ETV1
ETV3 ETV3L ETV4 ETV7 EVA1C EVC EVI2A EVI5 EVI5L EVL EVPL EWSR1 EXD1 EXD2 EXD3 EXOC2 EXOC3 EXOC4 EXOC5 EXOC6 EXOC6B EXOC7 EXOG EXOSC1 EXOSC3
EXOSC7 EXPH5 EXT1 EXT2 EXTL2 EXTL3 EYA2 EYA3 EYA4 EZH1 EZH2 F11R F13A1 F2 F8 F8A3 F8WBD0_HUMAN F8WCA3_HUMAN FAABTP FAAH FAAP100 FAAP20 FABP3 FABP6 FABP7
FADS1 FADS2 FADS6 FAF1 FAF2 FAIM FAIM2 FAM107A FAM107B FAM110A FAM110B FAM111A FAM120A FAM120B FAM120C FAM131B FAM133B FAM13A FAM156A FAM156B FAM161A FAM162A FAM163A FAM168B FAM169A
FAM170A FAM171A1 FAM171B FAM174A FAM174B FAM184A FAM185A FAM186B FAM187B FAM193B FAM194C FAM20A FAM20B FAM20C FAM234A FAM234B FAM241A FAM32A FAM3A FAM3C FAM76B FAM81B FAM89B FAM8A1 FAM90A1
FAN1 FANCB FANCF FANCI FANCL FANCM FARP1 FARP2 FARS2 FARSB FASN FASTK FASTKD1 FASTKD2 FASTKD3 FASTKD4 FASTKD5 FAT2 FAT3 FAT4 FAXC FAXDC2 FBF1 FBH1 FBLIM1
FBLN1 FBLN7 FBN3 FBRSL1 FBXL15 FBXL16 FBXL2 FBXL4 FBXL5 FBXL7 FBXO11 FBXO15 FBXO2 FBXO21 FBXO22 FBXO25 FBXO3 FBXO33 FBXO39 FBXO4 FBXO40 FBXO44 FBXO8 FBXO9 FBXW11
FBXW2 FBXW5 FBXW7 FBXW8 FCGRT FCHO1 FCHO2 FCSK FDFT1 FDX2 FDXR FEM1B FEM1C FER FERMT1 FES FETUB FEV FEZF1 FEZF2 FFAR3 FGA FGD1 FGD3 FGD5
FGD6 FGF1 FGF10 FGF11 FGF12 FGF13 FGF14 FGF17 FGF19 FGF20 FGF22 FGF5 FGF7 FGFBP3 FGFR1 FGFR1OP2 FGFR2 FGFR3 FGFR4 FGFRL1 FGGY FGR FH FHIP1B FHIT
FHL1 FHOD3 FIBCD1 FIBIN FIBP FICD FIG4 FIGLA FILIP1 FIP1L1 FITM2 FIZ1 FKBP10 FKBP15 FKBP1B FKBP5 FKBP7 FKRP FKTN FLACC1 FLAD1 FLI1 FLII FLNB FLRT1
FLRT2 FLRT3 FLT3LG FLVCR2 FLYWCH1 FMC1 FMN1 FMN2 FMNL1 FMNL2 FMNL3 FMO1 FMO3 FMO5 FMOD FMR1 FN1 FN3K FN3KRP FNBP1 FNBP1L FNBP4 FNDC1 FNDC3A FNDC5
FNDC7 FNDC9 FNIP1 FNIP2 FOCAD FOLH1 FOLR2 FOSB FOXD4L1 FOXE1 FOXG1 FOXJ1 FOXJ3 FOXN4 FOXP2 FOXR1 FOXRED1 FOXRED2 FRA10AC1 FRAS1 FRMD3 FRMD4A FRMD4B FRMD5 FRMD6
FRMPD1 FRMPD2 FRMPD3 FRMPD4 FRS2 FRS3 FRYL FSAF1 FSCB FSCN1 FSCN3 FSD1 FSTL1 FSTL4 FSTL5 FTH1 FTL FTMT FTO FTSJ1 FUBP1 FUBP3 FUCA2 FUNDC1 FUNDC2
FUT1 FUT8 FUT9 FXN FXR2 FXYD1 FXYD6 FYB1 FYRD1 FYTTD1 FZD3 FZR1 G2E3 G3BP2 G6PC2 GAB1 GAB2 GAB3 GABARAP GABARAPL1 GABARAPL2 GABBR2 GABRA1 GABRA2 GABRA3
GABRA4 GABRA5 GABRA6 GABRB1 GABRB2 GABRB3 GABRD GABRE GABRG1 GABRG2 GABRG3 GABRR1 GAD1 GADD45B GADD45G GADL1 GAGE2D GAL GAL3ST3 GAL3ST4 GALC GALK1 GALM GALNT10 GALNT11
GALNT13 GALNT15 GALNT16 GALNT17 GALNT18 GALNT2 GALNT4 GALNT8 GALNT9 GALNTL6 GALR1 GALR2 GAMT GAN GANAB GAP43 GAPDH GAPT GAPVD1 GAREM2 GARIN2 GARNL3 GARS1 GART GAS2
GAS2L1 GAS7 GASK1A GASK1B GATA2 GATAD1 GATAD2A GATAD2B GATC GATD1 GATD3 GATM GBA2 GBGT1 GBP2 GBP3 GBP4 GBP5 GBX2 GCA GCAT GCC1 GCC2 GCH1 GCLC
GCLM GCM2 GCN1 GCNA GCNT2 GCNT3 GDA GDAP1 GDE1 GDF11 GDF5 GDF6 GDI1 GDI2 GDNF GDPD1 GDPD2 GDPD5 GEM GEMIN2 GEMIN5 GEMIN8 GEN1 GET3 GFAP
GFI1B GFM2 GFOD1 GFRA1 GFRA2 GFRA3 GGA1 GGA2 GGA3 GGCX GGPS1 GGT5 GGTLC1 GH1 GHITM GHRHR GHSR GIGYF2 GIMAP1 GIN1 GINS2 GIPC1 GIT1 GJA1 GJB1
GJB3 GJB6 GJC2 GJC3 GK GK2 GK5 GLB1L GLCE GLDC GLE1 GLG1 GLI3 GLIPR1L2 GLIPR2 GLIS2 GLMP GLO1 GLOD4 GLRA2 GLRA3 GLRB GLRX GLS GLS2
GLT1D1 GLTP GLUD1 GLUL GLYR1 GM2A GMDS GMEB2 GMFB GMFG GMIP GMPPB GMPR2 GNA12 GNA13 GNA14 GNAI1 GNAI2 GNAL GNAO1 GNAQ GNAS GNAZ GNB1 GNB1L
GNB2 GNB3 GNB4 GNB5 GNE GNG10 GNG12 GNG13 GNG2 GNG3 GNG4 GNG5 GNG7 GNPAT GNPDA1 GNPDA2 GNPTAB GNPTG GNRH1 GNRHR GOLGA2 GOLGA4 GOLGA7B GOLGA8A GOLGA8B
GOLT1B GON4L GOPC GORASP1 GOT1 GOT2 GP1BB GPAM GPAT2 GPATCH11 GPATCH3 GPATCH8 GPBP1 GPC1 GPC2 GPC4 GPC5 GPC6 GPCPD1 GPD1L GPD2 GPHA2 GPHN GPI GPIHBP1
GPKOW GPM6A GPM6B GPNMB GPR107 GPR108 GPR12 GPR132 GPR139 GPR148 GPR153 GPR155 GPR156 GPR158 GPR161 GPR162 GPR17 GPR173 GPR174 GPR176 GPR179 GPR180 GPR183 GPR21 GPR25
GPR26 GPR27 GPR3 GPR34 GPR35 GPR37 GPR37L1 GPR39 GPR4 GPR50 GPR6 GPR61 GPR62 GPR63 GPR65 GPR68 GPR75 GPR83 GPR84 GPR85 GPR88 GPRASP1 GPRASP3 GPRC5B GPRIN1
GPSM1 GPSM2 GPT GPT2 GPX2 GPX4 GPX7 GPX8 GRAMD1A GRAMD1B GRAMD2A GRAMD2B GRAMD4 GRAP GRB10 GRB2 GRB7 GREB1 GREB1L GREM2 GRHL1 GRIA1 GRIA2 GRIA3 GRIA4
GRID1 GRID2 GRID2IP GRIK1 GRIK2 GRIK3 GRIK4 GRIK5 GRIN1 GRIN2A GRIN2B GRIN2C GRIN2D GRIN3A GRIP1 GRIPAP1 GRK1 GRK3 GRK4 GRM2 GRM3 GRM4 GRM5 GRM7 GRM8
GRN GRPEL1 GRPEL2 GRPR GRTP1 GRWD1 GSAP GSDME GSG1 GSG1L GSK3A GSKIP GSN GSPT2 GSS GSTA1 GSTA4 GSTK1 GSTM2 GSTM3 GSTM5 GSTO2 GSTP1 GSTT2 GSTT2B
GSX2 GTF2A1L GTF2B GTF2H1 GTF2H2 GTF2H3 GTF2IRD2 GTF2IRD2B GTF3A GTF3C1 GTF3C2 GTF3C3 GTF3C4 GTF3C5 GTF3C6 GTPBP1 GTPBP10 GTPBP3 GTPBP8 GTSE1 GTSF1L GUCA1A GUCY1A1 GUCY1B1 GUF1
GZF1 H0Y2Z6_HUMAN H0YGG7_HUMAN H0YN99_HUMAN H1-0 H1-3 H1-8 H2AC25 H2AZ1 H2AZ2 H2BC11 H2BC14 H2BC18 H2BC9 H3BMM0_HUMAN H3BPX4_HUMAN H3BQ75_HUMAN H3C1 H3C10 H3C11 H3C12 H3C2 H3C3 H3C4 H3C6
H3C7 H3C8 H4C1 H4C11 H4C12 H4C13 H4C14 H4C15 H4C16 H4C2 H4C3 H4C4 H4C5 H4C6 H4C8 H4C9 HAAO HACD2 HACD4 HACE1 HACL2 HADHA HADHB HAGH HAGHL
HAND1 HAP1 HAPLN2 HARS1 HARS2 HAS1 HAS2 HAS3 HAT1 HAUS2 HAUS3 HAUS4 HAUS5 HAUS6 HAUS7 HAUS8 HAX1 HBA1 HBA2 HBG1 HBG2 HBP1 HBS1L HCCS HCFC1
HCFC1R1 HCFC2 HCK HCN1 HCN2 HCN3 HCN4 HCRTR1 HDAC10 HDAC4 HDAC5 HDAC6 HDAC9 HDDC2 HDGF HDHD2 HDX HEATR5B HEATR9 HEBP1 HECTD1 HECTD2 HECTD3 HECTD4 HECW1
HECW2 HEG1 HELLS HELZ2 HEMGN HENMT1 HEPACAM HEPH HEPN1 HERC3 HERC4 HERC5 HERC6 HERPUD1 HEXA HEY1 HGF HGS HHAT HHATL HHIP HHIPL1 HIBCH HIC2 HID1
HIF1AN HIF3A HIGD1A HIGD2B HIKESHI HILPDA HIP1R HIPK1 HIPK2 HIRA HIVEP2 HIVEP3 HK1 HLA-B HLA-DRB1 HLCS HLF HLX HM13 HMBOX1 HMCES HMG20B HMGB1 HMGB2 HMGCL
HMGCLL1 HMGCR HMGCS2 HMGN1 HMGN3 HMGN4 HMGN5 HMGXB3 HNMT HNRNPA0 HNRNPA1L2 HNRNPA2B1 HNRNPA3 HNRNPC HNRNPDL HNRNPH1 HNRNPH2 HNRNPH3 HNRNPK HNRNPL HNRNPLL HNRNPM HNRNPR HNRNPUL1 HOGA1
HOMER1 HOMER2 HOMER3 HOMEZ HOOK3 HOPX HOXA10 HOXD1 HOXD10 HOXD3 HOXD9 HP HP1BP3 HPCA HPCAL1 HPCAL4 HPF1 HPGDS HPRT1 HPS4 HPS5 HPX HR HRAS HRH2
HRH3 HS1BP3 HS2ST1 HS3ST1 HS3ST2 HS3ST3A1 HS3ST4 HS3ST5 HS6ST1 HS6ST2 HS6ST3 HSBP1 HSD11B1 HSD11B1L HSD17B1 HSD17B10 HSD17B12 HSD17B3 HSD17B4 HSD3B2 HSDL1 HSDL2 HSF2 HSP90AA1 HSP90AB1
HSPA12A HSPA12B HSPA13 HSPA2 HSPA4 HSPA5 HSPA8 HSPA9 HSPB1 HSPB8 HSPB9 HSPBAP1 HSPBP1 HSPD1 HSPE1 HTATSF1 HTR1A HTR1E HTR1F HTR2A HTR2B HTR2C HTR3A HTR3B HTR4
HTR5A HTR6 HTR7 HTRA2 HTRA3 HTT HUWE1 HVCN1 HYAL2 HYAL4 HYCC1 HYCC2 HYDIN HYI HYKK HYLS1 HYOU1 I3L0E3_HUMAN I3L0M8_HUMAN IAH1 IARS2 IBTK ICA1 ICAM2 ICAM5
ICE1 ICE2 ICMT ICOSLG ID2 ID3 IDH1 IDH2 IDH3A IDH3G IER2 IER3IP1 IFFO1 IFI16 IFI44 IFI44L IFI6 IFIT5 IFITM1 IFITM10 IFITM3 IFNA1 IFNA13 IFNA4 IFNA5
IFNA7 IFNAR1 IFNGR1 IFRD1 IFRD2 IFT122 IFT140 IFT172 IFT22 IFT27 IFT38 IFT46 IFT56 IFT70B IFT80 IGDCC4 IGF1 IGF1R IGF2 IGFBP2 IGFBP3 IGFBP5 IGFBP6 IGFBP7 IGHMBP2
IGSF1 IGSF11 IGSF3 IGSF9 IGSF9B IKZF4 IL10RB IL11RA IL12B IL12RB2 IL13RA1 IL13RA2 IL15 IL15RA IL16 IL17D IL18RAP IL1R1 IL1RAP IL1RAPL1 IL1RAPL2 IL20RA IL20RB IL32 IL33
IL34 IL3RA ILDR1 ILF3 ILK IMMP1L IMMP2L IMMT IMP4 IMPA1 IMPACT IMPDH1 INA INF2 ING1 ING2 ING4 ING5 INHA INHBB INHBC INO80 INO80C INO80Cp INO80D
INPP4A INPP4B INPP5A INPP5E INPP5F INPP5J INPP5K INPPL1 INSIG2 INSL3 INSL5 INSM2 INSR INTS1 INTS11 INTS12 INTS2 INTS3 INTS4 INTS5 INTS6 INTS7 INTS8 INTS9 INTU
IP6K1 IP6K2 IP6K3 IPCEF1 IPMK IPO13 IPO4 IPO9 IPPK IQCE IQCN IQSEC1 IQSEC2 IQSEC3 IRAG1 IRAG2 IRAK1BP1 IRAK4 IREB2 IRF2BP1 IRF2BPL IRF8 IRGC IRGQ IRX1
IRX2-DT IRX6 ISCA1 ISCA2 ISCU ISG20 ISG20L2 ISLR2 ISOC1 ISOC2 ISY1 ISY1-RAB43 ISYNA1 ITCH ITGA1 ITGA3 ITGA6 ITGA7 ITGB4 ITGB5 ITGB8 ITGBL1 ITIH5 ITLN2 ITM2A
ITM2B ITM2C ITPA ITPK1 ITPKA ITPKB ITPR1 ITPRID2 ITPRIP ITSN1 ITSN2 IVD IVNS1ABP IWS1 IZUMO1 IZUMO4 J3KTN4_HUMAN J3QL51_HUMAN JADE1 JAG1 JAG2 JAK1 JAK2 JAK3 JAKMIP1
JAKMIP2 JAKMIP3 JAM2 JAM3 JAML JAZF1 JCAD JKAMP JMJD1C JMJD6 JMJD7 JMY JPH3 JPH4 JPT1 JPT2 JTB KALRN KANK4 KANSL1 KANSL1L KANSL3 KARS1 KASH5 KAT2A
KAT6B KAT7 KAT8 KATNA1 KATNAL1 KATNBL1 KATNIP KAZN KBTBD8 KCNA1 KCNA2 KCNA3 KCNA4 KCNA6 KCNAB1 KCNAB2 KCNAB3 KCNB1 KCNB2 KCNC2 KCNC4 KCND1 KCND2 KCND3 KCNE4
KCNE5 KCNF1 KCNG1 KCNG3 KCNG4 KCNH1 KCNH2 KCNH3 KCNH4 KCNH5 KCNH6 KCNH7 KCNH8 KCNIP1 KCNIP2 KCNIP3 KCNIP4 KCNJ1 KCNJ10 KCNJ13 KCNJ2 KCNJ3 KCNJ4 KCNJ5 KCNJ6
KCNJ8 KCNK1 KCNK10 KCNK13 KCNK15 KCNK18 KCNK2 KCNK4 KCNK5 KCNK6 KCNK7 KCNK9 KCNMA1 KCNMB1 KCNMB3 KCNMB4 KCNN2 KCNQ2 KCNQ3 KCNQ5 KCNS1 KCNS2 KCNT1 KCNV1 KCNV2
KCTD1 KCTD10 KCTD13 KCTD14 KCTD15 KCTD16 KCTD17 KCTD18 KCTD20 KCTD21 KCTD3 KCTD4 KCTD7 KCTD8 KDELR2 KDM1A KDM1B KDM2A KDM2B KDM3A KDM3B KDM4A KDM4B KDM4C KDM4D
KDM6A KDM6B KDM8 KDSR KEAP1 KEL KHDC1 KHDC4 KHDRBS2 KHDRBS3 KHNYN KHSRP KIAA0319 KIAA0319L KIAA0513 KIAA0586 KIAA0753 KIAA1191 KIAA1549 KIAA1549L KIAA1586 KIAA2013 KIDINS220 KIF13A KIF13B
KIF15 KIF16B KIF17 KIF19 KIF1A KIF1B KIF1C KIF20A KIF21A KIF21B KIF22 KIF24 KIF26A KIF26B KIF2A KIF2B KIF3A KIF3B KIF5A KIF6 KIFAP3 KIFBP KIFC2 KIFC3 KIRREL2
KIRREL3 KISS1R KIT KITLG KL KLC1 KLC3 KLC4 KLF10 KLF12 KLF17 KLF3 KLF4 KLF5 KLF6 KLF7 KLF8 KLHDC1 KLHDC2 KLHDC8B KLHL1 KLHL13 KLHL14 KLHL15 KLHL2
KLHL20 KLHL21 KLHL22 KLHL25 KLHL3 KLHL4 KLHL42 KLHL5 KLHL7 KLHL8 KLHL9 KLK11 KLK15 KLK6 KLK7 KLK8 KMT2A KMT2C KNCN KNDC1 KNG1 KNL1 KPNA3 KPNA4 KPNB1
KRABD1 KRABD4 KRAS KREMEN2 KRIT1 KRT13 KRT14 KRT17 KRT222 KRT4 KRT5 KRT6A KRT72 KRT83 KRTAP22-1 KRTAP3-3 KRTAP5-2 KRTAP5-9 KRTCAP2 KSR1 KTN1 KY KYAT1 L1CAM L3MBTL1
L3MBTL2 L3MBTL3 LACTB LACTB2 LALBA LAMA5 LAMC2 LAMP1 LAMP5 LAMTOR3 LAMTOR4 LANCL1 LANCL3 LAPTM4B LARGE1 LARGE2 LARP1 LARP1B LARP4B LARP6 LARP7 LARS1 LASP1 LAYN LBH
LBR LCAT LCE3D LCMT1 LCMT2 LCN1 LCN15 LCOR LCORL LCP1 LDAF1 LDAH LDB1 LDB2 LDHAL6A LDHB LDHC LDLR LDLRAD2 LDLRAD3 LDLRAD4 LDLRAP1 LDOC1 LEF1 LEMD2
LEPR LEPROTL1 LETM1 LETMD1 LGALS1 LGALS14 LGALS3 LGALS7 LGALS7B LGALS8 LGALSL LGI1 LGI2 LGI3 LGI4 LGR4 LHB LHFPL1 LHFPL2 LHFPL3 LHFPL5 LHFPL6 LHPP LHX1 LHX2
LHX6 LIG4 LILRB4 LIMA1 LIMCH1 LIMD1 LIMD2 LIMS1 LIMS2 LIMS3 LIMS4 LIN52 LIN54 LIN7A LIN7B LINC00862 LINC03122 LINGO1 LINGO2 LIX1 LLGL1 LLGL2 LLPH LMAN1 LMAN2
LMAN2L LMBR1 LMBR1L LMBRD1 LMCD1 LMNA LMNB1 LMNTD1 LMNTD2 LMO2 LMO3 LMO7 LMOD3 LMTK1 LMTK2 LMTK3 LNPEP LNPK LNX1 LOC440335 LONP1 LONP2 LONRF1 LONRF2 LOXHD1
LOXL1 LPAR1 LPAR4 LPAR5 LPAR6 LPCAT1 LPCAT4 LPIN1 LPL LRATD2 LRCH3 LRFN1 LRFN2 LRFN4 LRFN5 LRG1 LRGUK LRIG2 LRIT3 LRP10 LRP11 LRP12 LRP2BP LRP3 LRP4
LRP6 LRPAP1 LRPPRC LRRC15 LRRC24 LRRC26 LRRC37A3 LRRC3B LRRC41 LRRC47 LRRC49 LRRC4B LRRC4C LRRC55 LRRC57 LRRC59 LRRC7 LRRC70 LRRC8A LRRC8B LRRCC1 LRRD1 LRRK2 LRRN1 LRRN2
LRRN3 LRRN4 LRRTM1 LRRTM2 LRRTM3 LRSAM1 LRTM1 LRTM2 LRTOMT LRWD1 LSM1 LSM11 LSM14A LSM4 LSM5 LSR LSS LTAP1 LTBP1 LTC4S LTN1 LUC7L2 LUC7L3 LURAP1 LUZP2
LXN LY6D LY6E LY6H LY6K LYN LYPD1 LYPD5 LYPD6 LYPD6B LYPLA1 LYRM7 LYSET LZTR1 LZTS1 LZTS2 MAB21L1 MAB21L2 MACF1 MACIR MACO1 MACROD1 MAD1L1 MAD2L1 MAD2L1BP
MAD2L2 MADCAM1 MAF1 MAFB MAG MAGEE1 MAGEH1 MAGEL2 MAGI1 MAGI2 MAGI3 MAGOHB MAGT1 MAK16 MAL MALSU1 MAML2 MAML3 MAMLD1 MAMSTR MAN1A2 MAN1B1 MAN1C1 MAN2A2 MAN2B2
MAN2C1 MANEAL MAOA MAP10 MAP1A MAP1B MAP1LC3A MAP1LC3B MAP1LC3B2 MAP1S MAP2 MAP2K3 MAP2K4 MAP2K5 MAP2K7 MAP3K10 MAP3K11 MAP3K13 MAP3K19 MAP3K2 MAP3K3 MAP3K4 MAP3K5 MAP3K6 MAP3K7CL
MAP3K8 MAP4 MAP4K4 MAP6 MAP7 MAP7D1 MAP7D2 MAP7D3 MAP9 MAPDA MAPK10 MAPK11 MAPK13 MAPK15 MAPK7 MAPK8 MAPK8IP1 MAPK8IP2 MAPK8IP3 MAPK9 MAPKAP1 MAPKAPK5 MAPKBP1 MAPRE1 MAPRE2
MAPRE3 MAPT MARCHF1 MARCHF2 MARCHF3 MARCHF4 MARCHF6 MARCHF9 MARCKS MARCKSL1 MARF1 MARK4 MARS1 MARS2 MARVELD1 MARVELD2 MASP1 MAST1 MAST3 MAST4 MAT2B MATK MATN2 MATR3 MAU2
MAVS MAX MB21D2 MBD3 MBD4 MBD5 MBD6 MBLAC1 MBLAC2 MBNL1 MBNL2 MBOAT1 MBOAT2 MBP MC4R MCAT MCC MCEMP1 MCF2 MCF2L MCF2L2 MCFD2 MCHR1 MCHR2 MCL1
MCM2 MCM3AP MCM6 MCM7 MCM9 MCOLN1 MCTP1 MCTP2 MCTS1 MDFI MDGA1 MDGA2 MDH1 MDH1B MDK MDM4 MDN1 MDP1 ME3 MEAF6 MEAK7 MECR MED12 MED12L MED13
MED13L MED15 MED19 MED21 MED22 MED23 MED29 MED4 MED9 MEF2A MEF2B MEF2C MEGF10 MEGF11 MEGF6 MEGF8 MEGF9 MEIOB MEIS2 MEIS3 MEPCE MET METAP1D METAP2 METTL1
METTL13 METTL14 METTL15 METTL16 METTL18 METTL21A METTL22 METTL24 METTL2A METTL4 METTL5 METTL6 MEX3B MEX3D MFAP3L MFN1 MFN2 MFRP MFSD1 MFSD11 MFSD12 MFSD6 MFSD8 MGA MGAT2
MGAT3 MGAT5B MGLL MGP MGRN1 MGST1 MGST3 MIA3 MIB1 MIB2 MICAL1 MICAL2 MICAL3 MICALL1 MICALL2 MICOS13 MICU1 MICU2 MICU3 MID1 MID2 MIDEAS MIEF1 MIEN1 MIER2
MIF MIGA1 MIGA2 MINAR1 MINDY1 MINDY2 MINDY3 MINK1 MINPP1 MIOS MIPOL1 MIR9-1HG MIS18A MIS18BP1 MISO1 MISP MITD1 MITF MIXL1 MKKS MKLN1 MKNK2 MKRN1 MKRN2 MKX
MLANA MLC1 MLF1 MLF2 MLH1 MLH3 MLIP MLL4_HUMAN MLLT11 MLLT3 MLN MLX MLXIP MMAA MMACHC MMADHC MMD MMD2 MME MMGT1 MMP15 MMP16 MMP2 MMP24 MMS19
MN1 MND1 MNMIP1 MNT MOAP1 MOB1B MOB2 MOB3B MOB4 MOBP MOG MOGS MOK MON1A MON1B MON2 MORC2 MORF4L1 MOSPD1 MOSPD2 MOV10 MOV10L1 MOXD1 MPC2 MPDZ
MPEG1 MPHOSPH10 MPHOSPH6 MPI MPP1 MPP2 MPP3 MPP4 MPP7 MPPED1 MPPED2 MPST MPV17L2 MPZ MRAP MRAP2 MRAS MRC2 MRE11 MRFAP1 MRFAP1L1 MRGPRF MRGPRX2 MRGPRX3 MRI1
MRM3 MRO MROH7 MRPL10 MRPL11 MRPL13 MRPL15 MRPL18 MRPL27 MRPL30 MRPL33 MRPL36 MRPL42 MRPL43 MRPL45 MRPL46 MRPL50 MRPL52 MRPL55 MRPL57 MRPS10 MRPS12 MRPS17 MRPS18C MRPS2

Identifier: BTO:0000227
Parent terms: part of nervous system
Child terms with annotated genes: brain (8403); spinal cord (165)
